# abnormal trigeminal v mesencephalic nucleus morphology

Organism: Mus musculus (genes given as human orthologs)
Source: Harmonizome dataset MPO Gene-Phenotype Associations
Set type: phenotype
Association: gene-phenotype associations from phenotyping studies of knockout mice
Measurement: association by various assays depending on phenotype

any structural anomaly of the group of sensory neurons residing in a long, narrow plate in the midbrain; axons pass with the trigeminal nerve (Mammalian Phenotype Ontology, MP_0000906)

Genes (7):
- BDNF (brain derived neurotrophic factor)
- KIF2A (kinesin family member 2A)
- LEF1 (lymphoid enhancer binding factor 1)
- NTF3 (neurotrophin 3)
- OTX1 (orthodenticle homeobox 1)
- OTX2 (orthodenticle homeobox 2)
- SOD2 (superoxide dismutase 2)

Link: http://www.informatics.jax.org/searches/Phat.cgi?id=MP:0000906
